Gene set: RCH-ACV
Species: Homo sapiens
Database: Harmonizome dataset Sanger Dependency Map Cancer Cell Line Proteomics
Description: cell line derived from B-Lymphoblastic Leukemia Tumour (Cell Model Passports, SIDM00449)
Link: https://cellmodelpassports.sanger.ac.uk/passports/SIDM00449
Set type: cell line
Association: gene-cell line associations by differential expression of genes across cell lines
Measurement: protein expression by mass spectrometry

Higher abundance (100):
- AGPAT2 (1-acylglycerol-3-phosphate O-acyltransferase 2)
- APOL4 (apolipoprotein L4)
- ARHGEF34P (Rho guanine nucleotide exchange factor 34, pseudogene)
- BCAT1 (branched chain amino acid transaminase 1)
- BCL11A (BCL11 transcription factor A)
- BCL7A (BAF chromatin remodeling complex subunit BCL7A)
- BDH2 (3-hydroxybutyrate dehydrogenase 2)
- C12orf57 (chromosome 12 open reading frame 57)
- CARHSP1 (calcium regulated heat stable protein 1)
- CBFB (core-binding factor subunit beta)
- CCAR2 (cell cycle and apoptosis regulator 2)
- CGGBP1 (CGG triplet repeat binding protein 1)
- COL6A3 (collagen type VI alpha 3 chain)
- CTCF (CCCTC-binding factor)
- CYP51A1 (cytochrome P450 family 51 subfamily A member 1)
- DAZAP1 (DAZ associated protein 1)
- DDX17 (DEAD-box helicase 17)
- DPF2 (double PHD fingers 2)
- DPYSL3 (dihydropyrimidinase like 3)
- DUT (deoxyuridine triphosphatase)
- ELF1 (E74 like ETS transcription factor 1)
- EMC3 (ER membrane protein complex subunit 3)
- FBXO7 (F-box protein 7)
- GGH (gamma-glutamyl hydrolase)
- GLRX (glutaredoxin)
- GPC4 (glypican 4)
- HMGB1 (high mobility group box 1)
- HMGB2 (high mobility group box 2)
- HNF1A (HNF1 homeobox A)
- HNRNPA0 (heterogeneous nuclear ribonucleoprotein A0)
- HNRNPF (heterogeneous nuclear ribonucleoprotein F)
- HNRNPK (heterogeneous nuclear ribonucleoprotein K)
- IKBKB (inhibitor of nuclear factor kappa B kinase subunit beta)
- INTS7 (integrator complex subunit 7)
- IRF2BP2 (interferon regulatory factor 2 binding protein 2)
- KLC2 (kinesin light chain 2)
- KRT1 (keratin 1)
- KRT10 (keratin 10)
- LDHAL6B (lactate dehydrogenase A like 6B)
- LEF1 (lymphoid enhancer binding factor 1)
- LMNB1 (lamin B1)
- LOC102723922
- LOC105376464
- LRRFIP1 (LRR binding FLII interacting protein 1)
- MESTP4 (mesoderm specific transcript pseudogene 4)
- MPP1 (MAGUK p55 scaffold protein 1)
- MSRA (methionine sulfoxide reductase A)
- MTA2 (metastasis associated 1 family member 2)
- MTCL1 (microtubule crosslinking factor 1)
- MYO18A (myosin XVIIIA)
- MYO1C (myosin IC)
- NAGLU (N-acetyl-alpha-glucosaminidase)
- NCAPD2 (non-SMC condensin I complex subunit D2)
- NFKB1 (nuclear factor kappa B subunit 1)
- NOA1 (nitric oxide associated 1)
- NUSAP1 (nucleolar and spindle associated protein 1)
- PALM (paralemmin)
- PARP1 (poly(ADP-ribose) polymerase 1)
- PARP4 (poly(ADP-ribose) polymerase family member 4)
- PIR (pirin)
- PLS3 (plastin 3)
- PNP (purine nucleoside phosphorylase)
- PRDX1 (peroxiredoxin 1)
- PTMA (prothymosin alpha)
- PTPRU (protein tyrosine phosphatase receptor type U)
- RCC2 (regulator of chromosome condensation 2)
- RFC3 (replication factor C subunit 3)
- RMI2 (RecQ mediated genome instability 2)
- RNASEH2A (ribonuclease H2 subunit A)
- RNASEH2B (ribonuclease H2 subunit B)
- RNASEH2C (ribonuclease H2 subunit C)
- RPA1 (replication protein A1)
- RUNX1 (RUNX family transcription factor 1)
- SCO2 (synthesis of cytochrome C oxidase 2)
- SLU7 (spliceosome associated SLU7)
- SMARCB1 (SWI/SNF related BAF chromatin remodeling complex subunit B1)
- SMARCD2 (SWI/SNF related BAF chromatin remodeling complex subunit D2)
- SNX2 (sorting nexin 2)
- SNX5 (sorting nexin 5)
- SRP14 (signal recognition particle 14)
- SRP9 (signal recognition particle 9)
- STK39 (serine/threonine kinase 39)
- SUN2 (Sad1 and UNC84 domain containing 2)
- SYNE3 (spectrin repeat containing nuclear envelope family member 3)
- TBL1XR1 (TBL1X/Y related 1)
- TFDP1 (transcription factor Dp-1)
- TIA1 (TIA1 cytotoxic granule associated RNA binding protein)
- TOP2B (DNA topoisomerase II beta)
- TUBAL3 (tubulin alpha like 3)
- U2AF2 (U2 small nuclear RNA auxiliary factor 2)
- UBE2G1 (ubiquitin conjugating enzyme E2 G1)
- UBE2I (ubiquitin conjugating enzyme E2 I)
- UHRF1 (ubiquitin like with PHD and ring finger domains 1)
- VRK1 (VRK serine/threonine kinase 1)
- XRCC5 (X-ray repair cross complementing 5)
- ZEB2 (zinc finger E-box binding homeobox 2)
- ZHX2 (zinc fingers and homeoboxes 2)
- ZNF22 (zinc finger protein 22)
- ZNF608 (zinc finger protein 608)
- ZNF8 (zinc finger protein 8)

Lower abundance (97):
AK9 APOL2 ARL6IP1 ATP1A1 ATP1B1 ATP6V0D1 BCKDK CASP1 CCDC97 CDK4 CHEK1 CHURC1 CLCC1 COX8A CTNNB1 CTNND1 DENND2A DNAJC3 DPM1 DUS2 EI24 EXOSC4 F13A1 FCF1 FGFR1OP2
FKBP2 FNDC3A FYCO1 GLT8D1 GNAQ GNL3L GOLGA4 GPAA1 GPATCH1 GSK3B GTF3C3 H1-1 HACL2 HJURP HPGD ITPR3 JMJD6 LIN54 LRPAP1 LRRFIP2 LY75 LYRM4 MDN1 MED19 MILR1
MINPP1 MIPEP MPHOSPH6 MRPS24 MTIF2 MTX1 MUL1 NCS1 NDUFB6 NHERF2 NMNAT1 NUS1 OS9 OSBPL8 PLCD3 PLEKHO2 PLP2 POFUT1 PON2 PPFIBP1 PPP1R13L PRKAG1 PRKCI PROSER2 PVR
RAB23 RAP2C RNF14 S100A11 S100A6 SCAMP1 SDF4 SLC27A4 SMIM20 SUMF2 SURF4 TDRD3 TMED2 TMX2 TOMM7 TRIOBP TRIQK TTC27 TUBB2A VRK2 ZGPAT ZNF121
